Phenotype: Distal tapering of metatarsals
Species: Homo sapiens
Database: Human Phenotype Ontology gene annotations
Identifier: HP:0008133
Parent terms: is a Abnormal metatarsal morphology

Genes with this phenotype in their diseases (1):
- MMP2 (matrix metallopeptidase 2): multicentric osteolysis, nodulosis, and arthropathy (OMIM:259600)
